microRNA set: actin filament
Species: Homo sapiens
Database: miEAA, miRPathDB GO Cellular component mature

microRNAs (3):
hsa-miR-1180-3p, hsa-miR-149-5p, hsa-miR-205-5p
